# TENIPOSIDE

Organism: Homo sapiens
Source: Harmonizome dataset DGIdb Drug Targets 2026
Set type: drug
Association: protein-drug associations by data aggregation and curation
Measurement: association by data aggregation

Genes (8):
NUP50, H2AC25, NOP2, FAS, TOP2B, TOP2A, ABCC1, BCL2

Link: https://dgidb.org/results?searchType=drug&searchTerms=TENIPOSIDE
